# Respiratory system_CT1_plasmacytoid dendritic cell

Organism: Homo sapiens
Source: Harmonizome dataset HuBMAP ASCT+B Annotations
Set type: cell type
Association: gene-cell type associations from curated genetic association studies
Measurement: association by various assays and literature curation

Genes (11):
- CORO1A (coronin 1A)
- HLA-DRB1 (major histocompatibility complex, class II, DR beta 1)
- FCER1G (Fc epsilon receptor Ig)
- CD53 (CD53 molecule)
- IL3RA (interleukin 3 receptor subunit alpha)
- C1orf162 (chromosome 1 open reading frame 162)
- PTPRC (protein tyrosine phosphatase receptor type C)
- CLEC7A (C-type lectin domain containing 7A)
- CLEC4C (C-type lectin domain family 4 member C)
- NRP1 (neuropilin 1)
- CXCR3 (C-X-C motif chemokine receptor 3)

Link: http://purl.obolibrary.org/obo/CL_0000784
